# U2 snRNP (GO:0005686)

Organism: Caenorhabditis elegans
Source: WormEnrichr library Coexpression Predicted GO Cellular Component 2018
Set type: genes predicted for the term from their co-expression with genes already linked to it

Genes (128):
- tbb-2 (Tubulin beta-2 chain)
- T01C3.2 (Transcription and mRNA export factor ENY2)
- ZK856.11 (putative RNA-binding protein EIF1AD)
- sex-1 (Steroid hormone receptor family member cnr14)
- F33H2.3 (Acidic leucine-rich nuclear phosphoprotein 32-related protein 1)
- tipn-1 (Protein TIPIN homolog)
- sftb-2 (PSP proline-rich domain-containing protein)
- act-2 (Actin-2)
- spcs-2 (Signal peptidase complex subunit 2)
- arv-1 (Protein ARV)
- dpff-1 (Zinc finger protein dpff-1)
- snu-13 (Small nuclear ribonucleoprotein associated homolog 13)
- lin-54 (CRC domain-containing protein;Protein lin-54)
- dyrb-1 (Dynein light chain roadblock)
- rsp-6 (putative splicing factor, arginine/serine-rich 6)
- pmlr-1 (FHA domain-containing protein)
- mdf-2 (HORMA domain-containing protein;Mitotic spindle assembly checkpoint protein MAD2A)
- T19H12.2 (Acidic leucine-rich nuclear phosphoprotein 32-related protein 2)
- rfc-2 (Replication factor C subunit 2)
- cyn-11 (Peptidyl-prolyl cis-trans isomerase 11)
- cdc-73 (Cell division cycle protein 73)
- rnp-2 (RRM domain-containing protein)
- snr-5 (putative small nuclear ribonucleoprotein F)
- mog-2 (putative U2 small nuclear ribonucleoprotein A')
- hsb-1 (Heat shock factor-binding protein 1)
- rnp-3 (RRM domain-containing protein)
- cyb-1 (G2/mitotic-specific cyclin-B1)
- rpb-7 (DNA-directed RNA polymerase II subunit RPB7)
- dib-1 (Thioredoxin-like protein)
- dlc-1 (Dynein light chain 1, cytoplasmic)
- cks-1 (Cyclin-dependent kinases regulatory subunit)
- kin-10 (Casein kinase II subunit beta)
- W09G3.8 (Immediate early response 3-interacting protein 1)
- ubc-16 (Ubiquitin-conjugating enzyme E2 W)
- taf-10 (Transcription initiation factor TFIID subunit 10)
- lsm-5 (U6 snRNA-associated Sm-like protein LSm5)
- grp-1 (GTP exchange factor for ARFs 1)
- T07F10.3 (RRM domain-containing protein)
- pola-1 (DNA polymerase)
- lsm-4 (putative U6 snRNA-associated Sm-like protein LSm4)
- csc-1 (Chromosome segregation and cytokinesis defective protein 1)
- snr-3 (Sm domain-containing protein;putative small nuclear ribonucleoprotein Sm D1)
- copz-1 (putative coatomer subunit zeta)
- ung-1 (Uracil-DNA glycosylase)
- rsp-3 (putative splicing factor, arginine/serine-rich 3)
- top-1 (DNA topoisomerase 1)
- knl-3 (Kinetochore NuLl)
- elof-1 (Transcription elongation factor 1 homolog)
- lsm-1 (U6 snRNA-associated Sm-like protein LSm1)
- hel-1 (Spliceosome RNA helicase DDX39B homolog)
- cyk-4 (Rac GTPase-activating protein 1)
- rsp-2 (putative splicing factor, arginine/serine-rich 2)
- rpb-6 (putative DNA-directed RNA polymerases I, II, and III subunit RPABC2)
- rfc-3 (Replication factor C subunit 3)
- dpy-30 (Dosage compensation protein dpy-30)
- tass-1 (Protein FAM32A)
- hlh-2 (Helix-loop-helix protein hlh-2)
- eelo-1 (Early ELOngation arrest)
- kbp-2 (Mediator of RNA polymerase II transcription subunit 21)
- rbx-1 (RING-box protein 1)
- asd-1 (RRM domain-containing protein)
- zen-4 (Kinesin-like protein)
- rtfo-1 (RNA polymerase-associated protein RTF1 homolog)
- dscc-1 (Sister chromatid cohesion protein DCC1)
- rpb-5 (DNA-directed RNA polymerases I, II, and III subunit RPABC1)
- snr-6 (putative small nuclear ribonucleoprotein E)
- lin-37 (uncharacterized protein)
- ceh-21 (Homeobox protein ceh-21)
- rbm-22 (Pre-mRNA-splicing factor RBM22)
- glb-26 (Globin-like protein 26)
- ran-1 (GTP-binding nuclear protein ran-1)
- sas-6 (Spindle assembly abnormal protein 6)
- lgg-1 (Protein lgg-1)
- mdt-18 (Mediator of RNA polymerase II transcription subunit 18)
- rsp-4 (putative splicing factor, arginine/serine-rich 4)
- uaf-2 (RNA-binding protein;Splicing factor U2AF 35 kDa subunit)
- brc-1 (Breast cancer type 1 susceptibility protein homolog;RING-type E3 ubiquitin transferase BRCA1)
- orc-2 (Origin recognition complex subunit 2)
- snrp-3 (U1 small nuclear ribonucleoprotein C)
- ash-2 (B30.2/SPRY domain-containing protein;Set1/Ash2 histone methyltransferase complex subunit ash-2)
- lido-9 (Alcohol dehydrogenase transcription factor myb/sant-like protein)
- snr-2 (putative small nuclear ribonucleoprotein-associated protein B)
- cpf-2 (RRM domain-containing protein)
- lin-53 (putative histone-binding protein lin-53)
- bub-3 (Mitotic checkpoint protein bub-3)
- apc-11 (Anaphase-promoting complex subunit 11)
- fndc-1 (FUN14 domain-containing protein fndc-1)
- snr-1 (Small nuclear ribonucleoprotein Sm D3)
- bir-1 (Chromosomal passenger complex protein bir-1)
- rnp-7 (U1 small nuclear ribonucleoprotein 70 kDa)
- ceh-39 (Homeobox protein ceh-39)
- mog-3 (Pre-mRNA-splicing factor CWC25 homolog)
- pcn-1 (Proliferating cell nuclear antigen)
- baf-1 (Barrier-to-autointegration factor 1)
- tba-1 (Tubulin alpha chain)
- rsp-8 (RNA-binding protein;RRM domain-containing protein)
- cdl-1 (Histone RNA hairpin-binding protein)
- crn-1 (Flap endonuclease 1)
- cdt-1 (CDT1 Geminin-binding domain-containing protein)
- snfc-5 (SWI/SNF Subunit INI1 DNA binding domain-containing protein)
- htz-1 (Histone H2A.V)
- kbp-4 (KNL (kinetochore null) Binding Protein)
- lsm-3 (U6 snRNA-associated Sm-like protein LSm3)
- hpl-2 (Chromobox protein homolog hpl-2)
- ned-8 (Ubiquitin-like protein NEDD8)
- repo-1 (Splicing factor 3A subunit 2)
- lin-65 (ML domain-containing protein;RING-type domain-containing protein;uncharacterized protein)
- dss-1 (putative 26S proteasome complex subunit dss-1)
- mrg-1 (Mortality factor related protein 1)
- sftb-6 (Splicing factor 3B subunit 6-like protein)
- chaf-1 (Chromatin assembly factor 1 subunit A dimerization domain-containing protein)
- elb-1 (Ubiquitin-like domain-containing protein)
- cox-5A (Cytochrome c oxidase subunit 5A, mitochondrial)
- his-72 (Histone H3.3 type 2)
- dnj-23 (J domain-containing protein)
- ska-1 (SKA complex subunit 1)
- efl-1 (E2F/DP family winged-helix DNA-binding domain-containing protein)
- snr-4 (putative small nuclear ribonucleoprotein Sm D2)
- mis-12 (uncharacterized protein)
- smo-1 (Small ubiquitin-related modifier)
- rpb-12 (DNA-directed RNA polymerases I, II, and III subunit RPABC4)
- hrpa-1 (Heterogeneous nuclear ribonucleoprotein A1)
- rpb-10 (DNA-directed RNA polymerases I, II, and III subunit RPABC5)
- cir-1 (CBF1-interacting co-repressor CIR N-terminal domain-containing protein)
- set-1 (Histone-lysine N-methyltransferase set-1;SET domain-containing protein)
- Y48A6B.3 (Putative H/ACA ribonucleoprotein complex subunit 2-like protein)
- bud-31 (Protein BUD31 homolog)
- rpb-8 (putative DNA-directed RNA polymerases I, II, and III subunit RPABC3)
